# increased circulating citrulline level

Organism: Mus musculus
Source: Mouse Genome Informatics, Mammalian Phenotype annotations of single-gene genotypes

increase in the amount per unit of blood of citrulline

Genes whose perturbation gives this phenotype (5):
- Agxt2 (alanine-glyoxylate aminotransferase 2): Agxt2<tm1Lex>/Agxt2<tm1Lex> PMID:23023372
- Arg1 (arginase, liver): Arg1<tm1Rki>/Arg1<tm1Rki> PMID:12052859
- Asl (argininosuccinate lyase): Asl<tm1Wjc>/Asl<tm1Wjc> PMID:12559843; Asl<tm1Brle>/Asl<tm1Brle> PMID:22081021
- Ass1 (argininosuccinate synthetase 1): Ass1<tm1Bay>/Ass1<tm1Bay> PMID:8197477; Ass1<tm1Bay>/Ass1<+> PMID:8197477; Ass1<fold>/Ass1<fold> PMID:20724589; 2 more
- Bcs1l (BCS1 homolog, ubiquinol-cytochrome c reductase complex chaperone): Bcs1l<tm1.1Levp>/Bcs1l<tm1.1Levp> PMID:28424480

Identifier: MP:0020836
Parent terms: is a increased circulating amino acid level; is a abnormal circulating citrulline level
